Compound: PMID26155854C60
Species: Homo sapiens
Database: Probes & Drugs

Targets (5):
- ATAD2 (ATPase family AAA domain containing 2): inhibitor; biochemical pActivity 5.9
- BRD2 (bromodomain containing 2): biochemical pActivity 5.05
- BRD3 (bromodomain containing 3): biochemical pActivity 4.95
- BRD4 (bromodomain containing 4): biochemical pActivity 5.35
- BRDT (bromodomain testis associated): biochemical pActivity 4.9
